Organism: Homo sapiens
Source: miEAA, MNDR precursor

microRNAs (2):
hsa-let-7i, hsa-mir-30b

microRNA set: Respiratory syncytial virus pneumonia
